SPEN (spen family transcriptional repressor)
Homo sapiens, ChIP-Atlas target genes

Method: ChIP-seq peaks within 1 kb of the transcription start site, averaged over public experiments; at most 1,000 genes are listed

Genes ranked by mean peak score (1000):
NPAS4, IQSEC3, XKR7, HTR5A, DDX39B, STX16, ZNF23, LRRC59, COMMD1, CCT4, RTF2, UCHL5, RO60, NDUFAF5, ESF1, LDAH, CWC25, COPS8, FRA10AC1, RWDD1, ABCC6, SNRPB, RABGGTA, SNRPB2, ZNF567,
RPL5, ATXN2L, MED23, CPLX2, HEXA, RPS7, TRMT61B, RPS20, CELSR3, CSNK1D, RAB37, LOC101928764, RPL27, NEURL2, CTSA, ZNF721, PIGG, BARHL1, TAF13, RRN3, ZNF256, CCNL1, L1CAM, RAD54L2, RANBP2,
RPS3A, AAR2, EIF4A3, ZGPAT, ARFRP1, RANBP3, NOL11, TIGD1, EIF4E2, LAMP1, RPS3, GLRA1, NUF2, TMEM230, RBM45, IPO4, RAB5IF, PPP4R3B, TBP, PSMB1, RPS6, SNAP47, JMJD4, SRRM3, RARS1,
TSN, RPL29, MTRNR2L2, PSMF1, DTD2, VAPB, WDR45B, ZNF155, RPL38, DDX19A, DUS1L, KCTD5, FOXJ3, ZNF655, RPL37A, RPL37, NDUFAB1, MTF2, RPS15, TAMM41, NME1-NME2, NME1, MOB4, NDUFA10, EFTUD2,
DNAAF19, RPL31, ZC3H15, FIGNL1, GTF3C3, PLEKHM3, WASHC2C, SNRPC, ARIH1, TEFM, ABT1, PCBP2, LTV1, RPL6, MFF, TIMM23, PET117, KAT14, POLR1F, SRRT, TACO1, MTIF2, C6orf89, CDK5RAP1, ALKBH3,
RPL12, LRSAM1, ACAD9, WFDC3, SLC30A6, DNTTIP1, STX18, VTA1, NMBR, TBL3, OPA1, AARS2, RPS15A, RHOT2, RPS19, NCOA5, FITM2, ZSCAN12, MRPL44, TRMU, USPL1, NSFL1C, HMGB1, API5, CHGB,
MRPS31, RPS16, CSTF1, AURKA, SRSF11, LRRC40, ERLIN2, SCFD1, C19orf53, LATS1, RAD50, PPIL4, TOMM5, ATP5MJ, XRCC5, SMAD5, FASTKD1, MRPL21, IGHMBP2, PSMD3, RNPS1, METTL2A, EAPP, XRN2, RUSF1,
PEX3, ADAT2, NDUFS3, KBTBD4, LONP2, ABCC11, IDH3B, MRPL12, ZNF543, CYCS, TSPAN10, NPLOC4, PSMD7, ZNF26, TRMT6, MCM8, PSMD12, WASHC5, NSMCE2, RAD9A, GMCL1, GOT2, HEATR5A, FANCD2, FAM227B,
DTWD1, TRDMT1, OXSM, NGLY1, RPL13, GORASP2, VARS2, TMEM242, PYURF, PIGY, HERC3, DDX18, ZNF528, WTAP, SOD2, METTL9, DDX1, TAF1C, ARL2BP, REPIN1, DGCR8, TMEM18, NAPG, RBPJ, PARG,
ARL8B, SPNS1, DCP1A, GTF2H3, EIF2B1, COQ9, CIAPIN1, PALB2, DCTN5, INTS12, GSTCD, SMIM26, DUS2, DDX28, DCAF10, MTHFSD, SF3B6, FAM228B, PTPN4, MRPS18C, HELQ, SNRPD1, POLR2C, ERLEC1, ASB3,
ZSCAN25, ASB6, POLR2J3, CDC27, STAT1, ZNF461, XTBD1, CUL9, TMEM222, NOL7, TRIP4, RMND1, POLR3F, DZANK1, DCPH1, TOP3B, KLHL9, ADPRS, MRPS23, AP5S1, NUP54, MTRNR2L8, ARFGAP1, CDIP1, TSR3,
TMEM186, RRP1B, PMM2, HSF2BP, GNPTG, GINS1, ALG10, WDR70, SNAP25, CHD8, RPL8, UBOX5, FASTKD5, COX18, PSMD6, SF3A3, SSNA1, ANAPC2, SAAL1, MBTPS1, NFAT5, SRP68, RPS21, ZNF165, E2F3,
MRPL39, RIF1, POLR3B, EIF3G, TUBGCP6, SNX5, ORC5, MGME1, SPAG16, ATRN, RPL15, NKIRAS1, USP30, EXOC2, DNTTIP2, SNRPE, EIF2D, MUL1, MTERF1, CMTR1, NOC3L, KDM1A, SURF6, RLF, TMEM41A,
LRRC47, RNF24, KANSL3, BORCS7, NFKBIL1, ATP6V1G2, H4C12, TSFM, TRMT44, ACOX3, ALG10B, MRPL40, HIRA, AP3S2, RTEL1, MDC1, NTSR2, RPL17-C18orf32, RPL17, ANKRD36, CDC42, SRFBP1, NAT10, ARL14EP, PKIG,
MTRF1L, CMTR2, ZKSCAN4, CCT8, SAMM50, LAMTOR5, TTPAL, SLC25A21, FAM120B, FKTN, WDR36, RPL9, RFC1, LIAS, IFT38, ZNF460, ZNF221, NUP214, NUS1, BOD1L1, STAT3, RABL2B, NOP9, DHRS1, NDUFS7,
ATXN1L, NOC4L, DDX51, RPL10A, VPS52, RPS18, R3HCC1, MMUT, DPY19L4, CENPQ, ZBTB45, STOML2, ZNG1B, NDUFA12, COMMD4, AGGF1, SEC14L1, DNAJC11, PRADC1, CCT7, TSSC4, SLC38A12, NAT9, TOMM22, SPHK2,
RPL18, DPH7, UBE2Z, DDX46, CLCN7, DHDDS, MCAT, AP1G2, HINT3, ZSCAN30, NMNAT1, MRPS2, LZIC, PIERCE1, RNF166, LOC112694756, CTU2, GOSR2, TEX261, NACA, MRM3, GLOD4, ATP5MC3, UNC50, TTC32,
ROMO1, NFS1, COA5, EXOSC6, EPHA10, ATR, RPS12, DENR, RPL11, ZNG1E, ZNG1C, TBCCD1, RPSA, RPL23, DYNLT2, RPL32, FAM133B, ERMARD, IRF9, MDP1, TM9SF1, COASY, VPS33A, GID8, DIDO1,
ZNG1A, YTHDC1, EDC3, PTDSS1, MTERF3, ZNG1F, SCNM1, LYSMD1, TRMT2A, RPL35, RANBP1, CCAR2, ARPC5L, MARCHF7, RPS10-NUDT3, RPS10, AQR, AATF, SCAND1, RPS14, POFUT1, PLAGL2, PCOTH, MIPEP, EPRS1,
CIAO2B, CES2, ATP6V0D1, LHFPL5, UQCC4, RFC4, FASTKD4, OST4, MRPL10, LRRC46, YWHAB, TRIAP1, GTF2H4, CCDC88A, SNF8, EIF4G3, STK4, SPOP, VRK2, ZNF212, ZNF292, TOMM6, SMN2, SMN1, RNASEH1,
COPS7B, G6PC3, COX16, PDRG1, PCNA, MIPOL1, EMC8, COX4I1, STYXL1, VPS25, TMEM14A, WDR27, TMEM208, FBXL9P, C6orf120, PSMB2, EDF1, TBC1D13, ZNF468, PRPF6, MED9, KPNB1, ANKAR, THUMPD1, RBBP5,
ZNF696, POP7, MAPK8IP3, CLEC16A, ZMPSTE24, PHF3, PSMC1, RPTOR, NOL10, DMAP1, C17orf75, TTC14, RPRD1A, HAAO, ZNF778, UQCRC2, MRPL16, RPL7A, MED22, ZC3H10, E2F4, ANKRD36C, TIGD6, RBSN, HMGXB3,
MAPKAPK5, ADPGK, TUBD1, RPS6KB1, THOC1, NCAPH2, LMF2, SLC24A1, PMS2, PARK7, INTS14, ERCC5, AIMP2, TVP23B, NDUFC2-KCTD14, NDUFC2, MAPK8IP2, DRG2, VMA12, POLDIP2, PINX1, EIF2B3, DCPS, ZNF112, UBE2I,
RPS4X, NME6, MNAT1, SUPT5H, SAR1B, EEF2, CNOT10, SOS1, SECISBP2, RRP1, MRPS16, GEMIN4, FAF1, POMP, CTNNB1, SNRNP200, SEC62, RPS8, HSPE1-MOB4, HSPE1, HSPD1, CARS2, ZNF420, RPL24, MFAP3,
FAM114A2, TXNIP, VMAC, NDUFA11, ZNF620, GCFC2, COPS4, FBXO5, MFSD1, PDCD2, DCUN1D5, TIPIN, RNF220, TMX3, MED4, CLCN3, CCDC102B, TXNDC9, HEATR1, EIF5B, E2F6, ZNF606, UGGT1, KATNA1, FBXW2,
TAB1, NUP153, MRPL38, TTC4, PTCD1, MAGOHB, CPSF4, SRSF1, RRP8, ILK, ZNF337, MKRN2, KIF16B, NLE1, FAM149B1, ECD, CCZ1B, DNAJC27, NECAP2, C5orf24, HEMK2, ARPC1A, CTNNBL1, TOX4, SLC30A5,
RBM15B, RAB2B, PUM1, FUS, GTF2H2C_2, GTF2H2, PSMA1, SIRT6, ANKRD24, PPP4R3A, NAA20, CLK2, STMP1, SRSF10, SLC7A6OS, PRMT7, SLX9, TFIP11, SCRT1, RPL36, NRL, BMS1, TAS1R1, SLC33A1, RABGGTB,
NOL9, C8orf33, EFHC1, GINS3, SLC35E1, RPP14, RPE, HTD2, APMAP, RBM42, POLR1H, IMPDH2, HBS1L, ATG16L1, UBR4, ZNF621, MIA2, CDK12, ZNF425, ZNF398, TTI1, TMED5, SMG8, RPRD1B, CCDC18,
TMEM248, RDH14, CAB39, RMND5A, RPL22, NOP14, GRK4, PURB, KDM3A, ASXL1, TMA16, MRPL53, HIBCH, RBM18, MRRF, HDDC2, BUD13, UTP25, SH2B1, GZF1, HUS1, CPSF1, ZNF133, BRIX1, RSPH3,
PNPLA8, RIMOC1, POLD3, CCNC, TSLIG3B, SKIC2, NELFE, CCDC59, SNX18, RBM28, PABPN1, MCOLN1, KLHL12, CIAO3, STMN3, SLC25A32, DCAF13, ATIC, THUMPD3, NUP58, DCAF11, PDE12, MRPL20, CFAP20, MPV17,
BTBD10, COPS9, CENPBD1P, SLC39A3, G2E3, EIPR1, RNMT, PGS1, MIMS1, COMMD2, NUP107, LTO1, CDC73, CCDC92B, ZNF501, TBPL1, KLHDC2, C1QBP, BIRC5, NCBP3, NUP133, CPPED1, STX8, MED15, CFAP52,
POMZP3, MTRES1, HNRNPC, HEY2, PRICKLE4, MBD3, FRS3, TMEM101, PPIG, RPS13, RPL26L1, COMMD9, SUGT1, OGDHL, BCL2L2-PABPN1, BCL2L2, UNC80, FBXW4, CRLS1, SLC15A4, CHD1, SNRPG, RBL1, CRBN, GEMIN7,
ANKRD46, ABHD16A, PPP3R1, FRG1, SKA3, MRPL57, SLC35F5, MARCHF8, MAP3K13, UQCC6, ATP7B, ALG11, ZSCAN9, AFTPH, SMIM8, DNAJC24, DCDC1, MAGOH, TATDN3, NSL1, LRRC37A3, C18orf21, SSBP1, PRMT9, TDP2,
ACOT13, UBE2Q1, CASC3, TMED2, RNF14, RIOK1, MAP1LC3B, FBXO31, DBI, CAGE1, C2orf76, STOML1, WDR43, RCBTB2, GTF2H2C, NKIRAS2, PSMD9, LEMD2, HPD, RANBP6, NAGK, HECTD1, UBXN6, SUPT3H, ZNF527,
GGCX, RFC2, MRPS33, YTHDF1, RPS2, VIRMA, USP31, KCTD18, COPS7A, AGPS, NOXA1, C4B_2, C4B, SRRD, MRPL58, HPS4, ZNF547, TRAPPC2B, SCAF11, CFAP410, ZNF341, WASHC2A, TMPRSS6, MITD1, VPS37A,
SCRT2, CNOT7, PUM3, NHLRC1, YKT6, WDR24, SLC35H1, KAT5, AGK, AURKAIP1, SECISBP2L, NDUFAF1, MRPL3, TCIRG1, MRFAP1, PLD3, NPPB, C19orf47, EXD2, WRNIP1, WDFY1, SPRYD4, ERCC6L2, BIRC6, ZKSCAN2,
TRMT5, SLC38A6, RPS28, PUM2, NDUFA7, ITFG2, GCLC, GALK2, COPS2, ZCCHC9, KIF15, KIAA1143, LIG4, EMC4, COPS6, CHMP1B, ABHD13, RPL26, NUBP1, GOLGA1, CUL5, C18orf32, ZNF322, NGDN, ITGB3BP,
EFCAB7, ANKRD40, ZNF205, ZBTB9, SCAP, ATXN7L3B, SLC9A8, ZNF48, SPTY2D1, SLC25A51, NOP58, KDM8, GTPBP10, FAN1, ZNF846, ZNF230, PBRM1, ING5, GNL3, DPP8, UQCRFS1, JRK, EIF3M, PARL, TINF2,
SCO1, CDC16, ADPRM, ZSCAN26, FANCL, DHRS4L2, ACYP2, USP42, TDG, PAFAH2, MANBAL, SDHAF2, RPL27A, CPSF7, CAMLG, NUP155, MBIP, WDR11, PPIH, PDS5A, CNEP1R1, PCNX4, KLHDC4, GDAP1L1, TUBGCP5,
SAYSD1, MCM7, AP4M1, ANGEL1, TXNL1, USP14, MST1, MEST, LEMD3, GSDMD, AFF4, TBC1D19, SEC13, LSG1, FAM76B, CEP57, ALG1, SRCAP, OSBPL7, NIP7, MRPL4, LOC730183, KMT2D, ESCO1, COG8
